Transcription factor: ZNF479 (zinc finger protein 479)
Species: Homo sapiens
Database: ChEA3 tissue library, liver
Content: genes co-expressed with the factor in samples of this tissue

Co-expressed genes (300):
ZNF734P, RP1-172N19.4, OR5D13, DEFB125, NR1H5P, IFNA14, OR5AR1, RP4-667H12.4, KRTAP25-1, RP1-142F18.2, LARP1BP3, OR5AP2, RP11-44N12.4, BX682235.1, OR4D11, RP11-758I14.2, CTA-326K9.1, RP11-60C6.6, OR4A2P, RP11-55C6.1, RP11-296C13.1, RP11-1K3.1, TSEN2P1, OR10T1P, VN1R6P,
REG1CP, CDX4, ZNF92P2, MRPL42P2, SPANXN2, KRTAP19-7, OR2B4P, RP11-196G18.1, GNPATP, RP4-717M23.2, DEFB136, OR9R1P, ARF1P1, OR10AK1P, SETP16, RP6-60B16.1, RRM2P4, RP11-571E6.1, RP11-421N10.1, RP11-68D16.2, CTB-161J7.2, RPL32P14, CTD-2011G17.1, AC112220.2, OR7G2,
OR10K1, RP11-344G13.2, ICE2P2, RP5-1158E12.2, NMD3P2, RP1-107N3.1, ZNF847P, RP11-746P2.6, RP11-25C15.1, RP11-14N4.1, NIFKP8, RP11-1003J3.1, CRYGA, RP11-10F11.2, OR8A2P, RP11-543F8.3, TRBV8-1, RP11-536P16.4, OR5BL1P, MRPS18BP2, RP11-158C21.2, RP11-454P7.1, RP11-345K9.3, OR4F14P, PPP1R10P1,
RP11-10A7.1, RP11-312B18.1, VN1R8P, MTCO2P4, STATH, LRRC34P1, LYPLA1P2, DUSP12P1, RP11-185H22.1, THAP12P6, RP13-75G22.1, MRPL15P1, RP11-29B11.5, TRAPPC2P2, RP11-28O3.1, KB-1562D12.3, TRAV11, MRPS33P3, RP11-530I17.2, HSPD1P15, RP11-37J13.1, FCRL4, CYCSP5, OR5D3, RP11-822E23.3,
AC092570.3, RP11-38O14.5, RP11-10F11.3, TIMM17BP1, YR211F11.2, RP11-1008M1.1, RP11-313H3.1, RP11-307N16.7, RFPL4AP5, OR4D6, RP1-302D9.5, RP11-678G14.6, RP11-216M21.9, RP11-170L9.1, RP11-68D16.1, AHCYP5, RPA2P2, OR3D1P, ZNF33CP, AC011999.1, CTD-2336H13.1, MOXD2P, CTC-535M15.1, RP11-420H19.1, RP1-298M8.1,
RP11-536P16.8, OR2AQ1P, ASNSP6, RP6-127F18.2, CRYGC, RP11-432M8.3, RP11-665C14.1, KCTD9P6, RP11-511P7.4, RP11-566K19.9, FAM47DP, OR6P1, OTOP1, RP11-701B6.1, IQCJ, CTAGE16P, AC152010.1, MTND5P33, P2RY10BP, OR4D9, MTCO1P6, AC133551.1, TEX28, LL0XNC01-221F2.2, SYF2P1,
CNN2P12, OR1N2, RPS6P12, RP11-554D14.5, TAS2R2, ABC12-47043100G14.2, RP11-680E19.2, CTD-2020P22.1, CTD-2342I9.1, CTD-2200P10.1, TRIM60P13, RP11-485O14.1, RP11-218D6.3, RP11-484D4.3, DDX43P2, RP11-807E13.2, OR13D1, OR7E37P, TRIM43CP, RP11-409C19.2, FTH1P6, PSMC1P11, RP11-763B22.11, AC009313.2, MTND4P34,
RP11-7G12.1, PRELID3BP6, CTC-830E23.1, BSPH1, RPL6P9, RP11-119H12.3, SLC9B1P2, RP5-891H21.1, OR7E115P, GLT6D1, RP1-321E8.4, NF1P5, RP11-344N17.9, RP11-304C12.4, PCNAP1, GCNT1P5, OR1A2, RP3-455H14.1, RP11-93L14.1, AMMECR1LP1, ARF4P3, RP11-560B16.5, RP11-23B7.4, GEMIN2P2, EEF1A1P32,
WDR95P, RP11-65E10.1, KRT33B, UBE2D3P3, RPL7AP58, RP11-665E10.5, FAM166AP6, TRIM49B, RP11-499P1.1, OR1E3, CICP26, RP11-346C16.6, RAB28P4, IFNA13, PA2G4P2, TRIM51HP, LINC02914, IFNWP18, AC005008.3, SPATA31D2P, RP11-345E19.2, CA10, DUSP29, CTD-2195M18.2, RP11-51E20.1,
TACC1P1, OPALIN, RP11-517A5.6, SPINT4, OR7E15P, RP11-114G11.3, HNRNPA1P26, PSMC1P4, IFNWP9, DEFB134, PGBD4P2, RP11-69M1.1, KATNBL1P4, AC068831.12, AC006130.4, RP11-85D18.1, TMPRSS11A, ODF4, RP3-510O8.3, CRIPTOP4, RTP1, RP11-572P18.2, CTB-52I2.3, PDZPH1P, OR2AS1P,
RP11-713C19.2, XTBD1P3, POM121L8P, RP11-43A1.1, OR9K1P, KYNUP1, TP53TG3F, BNIP3P19, RP11-648M2.1, RP11-681L4.2, RP11-395A23.1, CTD-2160D9.1, RP11-103C3.2, RP11-510I21.1, RP11-162I7.2, LYZL4, RP11-278L15.3, HDAC1P2, SLC25A31, RP11-407N17.2, PDCL2P1, OR5D2P, GOLGA8EP, SLC5A4P1, DDX39AP1,
CTD-3131K8.1, TRAV4, MTCYBP19, RP11-424E7.6, BOLA3P4, ACTL9, NPM1P32, PRSS37, ARL6IP1P2, B4GALNT2P1, OR2M5, MAP3K19, AC092646.1, OR7E116P, SLC35G3, VN1R10P, SSX11P, DNAJA1P4, NF1P1, RBMX2P5, SPAM1, CCNHP1, RP11-576N17.4, CNN2P2, AC087499.5
